# snRNA transcription by RNA polymerase III

Organism: Sus scrofa
Source: Gene Ontology annotations
Aspect: biological process
Evidence codes: IBA biological aspect of ancestor; IEA electronic annotation

The synthesis of small nuclear RNA (snRNA) from a DNA template by RNA Polymerase III (Pol III), originating at a Pol III promoter.

Genes annotated directly (5):
- SNAPC1 (small nuclear RNA activating complex polypeptide 1): involved in, IBA
- ELL (elongation factor for RNA polymerase II): involved in, IEA
- ZC3H8 (zinc finger CCCH-type containing 8): involved in, IEA
- SNAPC3 (small nuclear RNA activating complex polypeptide 3): involved in, IBA
- SNAPC5 (small nuclear RNA activating complex polypeptide 5): involved in, IEA

Genes annotated directly: involved in, IBA; IEA (4):
SNAPC4 POLR3B ICE2 ICE1

Identifier: GO:0042796
Synonyms: snRNA transcription from Pol III promoter; snRNA transcription from RNA polymerase III promoter
Parent terms: is a transcription by RNA polymerase III; is a snRNA transcription
